Organism: Homo sapiens
Source: Enrichr library Jensen TISSUES
Set type: genes or proteins expressed in a tissue or cell type
Resource: http://tissues.jensenlab.org/

Genes (29):
ALB, C3, SNHG32, CD79A, LAMP1, STX2, CRP, SCGB1A1, VWF, STX1A, ITGAM, IL1B, TF, NPL, CD40LG, CD4, TES, MB, MS4A2, RAB7A, NRL, TNF, CST3, B2M, SETBP1,
MMD, IL6, CSF2, FDPS

Gene list: Latex
